photoreceptor cell morphogenesis
Xenopus tropicalis, Gene Ontology annotations

The process in which the structures of a photoreceptor cell are generated and organized. This process occurs while the initially relatively unspecialized cell is acquiring the specialized features of a photoreceptor cell, a sensory cell that reacts to the presence of light. An example of this is found in Drosophila melanogaster.

Identifier: GO:0008594
Parent terms: is a cell morphogenesis involved in neuron differentiation; part of photoreceptor cell development
Aspect: biological process
Evidence codes: IBA biological aspect of ancestor

Genes annotated directly (1):
- cfap418 (cilia and flagella associated protein 418): involved in, IBA
